Compound: Regorafenib
Species: Homo sapiens
Database: DSigDB
Evidence: text mining of abstracts

Genes named with it (9):
- COG3 (component of oligomeric golgi complex 3): PMID 24559322, 23435872, 24384849, 21170960, 24213221, 23629727
- DDR2 (discoidin domain receptor tyrosine kinase 2): PMID 22421192, 24559322, 23435872, 23435872, 23435872, 24387233
- EGFR (epidermal growth factor receptor): PMID 23997943, 23954144, 24472471, 23645285, 23792568
- HRAS (HRas proto-oncogene, GTPase): PMID 23954144, 24623990, 24472471, 24047557, 24204124, 25045279
- KDR (kinase insert domain receptor): PMID 24597359, 22785409, 23435872, 23610528, 24309512
- KIT (KIT proto-oncogene, receptor tyrosine kinase): PMID 24760634, 24790651, 22614970, 24727986, 24490049, 24136010
- PPARG (peroxisome proliferator activated receptor gamma): PMID 22612461, 23216053, 24772337, 24597359, 23334510, 24308791
- TEK (TEK receptor tyrosine kinase): PMID 22959186, 23462625, 22577890, 23610528, 23700287
- VEGFA (vascular endothelial growth factor A): PMID 23730520, 23645285, 24790861, 23462625, 23997941, 23997941
